# intracellularly cAMP-activated cation channel activity

Organism: Bos taurus
Source: Gene Ontology annotations
Aspect: molecular function
Evidence codes: IBA biological aspect of ancestor; IDA direct assay; IEA electronic annotation; ISS sequence or structural similarity

Enables the transmembrane transfer of a cation by a channel that opens when intracellular cAMP has been bound by the channel complex or one of its constituent parts.

Genes annotated directly (5):
- CNGB1 (cyclic nucleotide gated channel subunit beta 1): enables, IEA; ISS; IBA
- CNGA3 (cyclic nucleotide gated channel subunit alpha 3): enables, IDA PMID:7512693; IBA
- CNGA1 (cyclic nucleotide gated channel subunit alpha 1): enables, ISS; IBA; IEA
- CNGA2 (cyclic nucleotide gated channel subunit alpha 2): enables, IBA
- CNGA4 (cyclic nucleotide gated channel subunit alpha 4): enables, IBA

Genes annotated directly: enables, IEA (4):
CNGB3 HCN1 HCN2 HCN4

Identifier: GO:0005222
Synonyms: intracellular 3',5' cAMP activated cation channel activity; intracellular 3',5'-cAMP activated cation channel activity; intracellular adenosine 3',5'-cyclophosphate activated cation channel activity; intracellular cAMP activated cation channel activity; intracellular cAMP-activated cation channel activity; intracellular cyclic AMP activated cation channel activity
Parent terms: is a intracellularly cyclic nucleotide-activated monoatomic cation channel activity
